spermine
Homo sapiens, Harmonizome dataset GeneRIF Biological Term Annotations

A polyazaalkane that is tetradecane in which the carbons at positions 1, 5, 10 and 14 are replaced by nitrogens. Spermine has broad actions on cellular metabolism. (Chemical Entities of Biological Interest Ontology, CHEBI_15746)

Set type: biological term
Association: gene-biological term associations from literature-supported statements describing functions of genes
Measurement: association by literature curation

Genes (13):
- CTNNB1 (catenin beta 1)
- SAT1 (spermidine/spermine N1-acetyltransferase 1)
- SMOX (spermine oxidase)
- GPC1 (glypican 1)
- CTBP1 (C-terminal binding protein 1)
- NRDC (nardilysin convertase)
- HNF4A (hepatocyte nuclear factor 4 alpha)
- SMS (spermine synthase)
- MED1 (mediator complex subunit 1)
- TP53 (tumor protein p53)
- SLC7A2 (solute carrier family 7 member 2)
- KCNJ2 (potassium inwardly rectifying channel subfamily J member 2)
- SLC7A1 (solute carrier family 7 member 1)
